Structure: ABalapppp
Species: Caenorhabditis elegans
Database: Alliance of Genome Resources curated wild-type expression
Description: embryonic cell
Identifier: WBbt:0005923
Parent terms: is a embryonic cell

Genes expressed here (3):
- egl-18 (Putative transcription factor egl-18): (Nematoda Life Stage, in situ reporter) PMID:11532911
- hlh-2 (Helix-loop-helix protein hlh-2): (Nematoda Life Stage, immunohistochemistry) PMID:9187144
- elt-6 (Transcription factor elt-6): (Nematoda Life Stage, in situ reporter) PMID:11532911
